Organism: Rattus norvegicus
Source: Gene Ontology annotations
Aspect: biological process
Evidence codes: IEA electronic annotation; ISO sequence orthology; ISS sequence or structural similarity

Genes annotated directly (2):
- Tert (telomerase reverse transcriptase): involved in, IEA; ISO
- Tsku (tsukushi, small leucine rich proteoglycan): involved in, ISS; ISO

GO term: positive regulation of hair cycle
Any process that activates or increases the frequency, rate or extent of the cyclical phases of growth (anagen), regression (catagen), quiescence (telogen), and shedding (exogen) in the life of a hair.
Identifier: GO:0042635
Synonyms: up regulation of hair cycle; up-regulation of hair cycle; upregulation of hair cycle
Parent terms: is a regulation of hair cycle; is a positive regulation of multicellular organismal process
Regulates: positively regulates hair cycle
